Organism: Macaca mulatta
Source: Gene Ontology annotations
Aspect: biological process
Evidence codes: IEA electronic annotation

Genes annotated directly (2):
- PTPRF (protein tyrosine phosphatase receptor type F): involved in, IEA
- PTPRD (protein tyrosine phosphatase receptor type D): involved in, IEA

GO term: cell surface receptor protein tyrosine phosphatase signaling pathway
The series of molecular signals initiated by an extracellular ligand binding to a receptor on the surface of the target cell where the receptor possesses protein tyrosine phosphatase activity, and ending with the regulation of a downstream cellular process, e.g. transcription.
Identifier: GO:0007185
Synonyms: transmembrane receptor protein tyrosine phosphatase signaling pathway; transmembrane receptor protein tyrosine phosphatase signalling pathway
Parent terms: is a enzyme-linked receptor protein signaling pathway
